hsa-miR-105
Homo sapiens, Harmonizome dataset TargetScan Predicted Nonconserved microRNA Targets

Link: http://www.targetscan.org/cgi-bin/targetscan/vert_70/targetscan.cgi?mirg=hsa-miR-105
Set type: microRNA
Association: target gene-microRNA associations predicted using nonconserved miRNA seed sequences
Measurement: association by computational motif search

Genes (556):
GNG12, CRYZL1, PXYLP1, ZNF677, CYP51A1, RASL11B, TAF2, MOB3B, FBN2, NEDD4, GOLGA4, SLC4A1AP, CEBPD, CA5B, GRAMD2B, AFF2, NEK1, PARP1, SMNDC1, WWP1, DMRTA1, ADAM12, SELL, YLPM1, MED14,
MAGI1, TES, CHRNA9, EXOC1, HMMR, PIMREG, DUSP6, GALP, PIGY, PLCL1, ZNF302, UBE2U, TNFAIP6, LRRCC1, LPIN1, HMCN1, SANBR, YIPF5, ELK4, SEL1L, CD274, ANHX, IQUB, CFL2, PANK3,
MRPL16, PEX1, CLDN10, NFE2L3, CPXCR1, CHAMP1, ULK2, ZNF674, RAB6A, SLCO2A1, ABCA9, RCBTB1, ZNHIT6, TMEM60, MCPH1, ICA1L, CRYL1, YPEL5, MICOS10, DPP10, ATP2C1, PPFIA1, DET1, TARS1, FHL1,
ARHGAP26, GOT2, CD40LG, FASTKD2, MYB, ST13, GIMAP6, SUCNR1, TLR10, TEKT3, METAP1, HSD17B7, LRP2BP, UGGT1, PDE12, ARLN, EVI2A, HPS3, POMP, SPAG8, ZBBX, FAM124A, AMDHD1, KBTBD8, ADH6,
RAB37, EIF4E, DNAJC6, TRPM3, ADGRF2P, SETD3, CALM1, INTS6, PRKCA, INPP5F, GLDC, SLC11A2, ODF2L, BTN2A1, HEY2, MALT1, KLHL7, C7, COMMD9, SRD5A2, DUSP16, SBSPON, CHLSN, FASLG, ZNF532,
SERPINI2, AMBN, RPP14, CEP112, PTHLH, ENPP5, DDX3X, USP37, CARMIL1, PIGT, KDR, PDHX, TAF9B, CNOT4, MSX2, RPP25L, ZNF687, SZT2, PRPH2, LPAR4, TMEM196, ACTR8, SLIT2, SETD7, LBR,
PGM3, LAMP2, CCSAP, SH3YL1, SDCBP, COIL, CITED2, TNFAIP8, TM9SF2, CMTR2, SRSF11, PRKDC, GSTA2, OSTM1, ADAMTS5, ZNF681, PARP3, FGFBP3, SPARCL1, PAPLN, MSR1, ANTXR1, MAOA, PCLO, THOC3,
KRABD5, ATR, FCER1A, SAMD12, CASP6, ZNF24, IL7, EXTL2, FECH, KRR1, RAD51AP1, PTPN13, RERG, CP, TVP23B, ZNF189, CTSO, ZNF174, TVP23C, SPATA13, ZIC1, NKAIN2, PCCA, G3BP1, RHOBTB1,
SCYL3, CCDC34, NKAIN3, SLC3A1, WASHC4, DIRAS3, SEPTIN14, MRPS30, WAC, PGAP4, STXBP5L, ARTN, C18orf63, PPIP5K2, TWF1, DCAF11, TUBGCP3, LEPR, SWT1, PKIA, NASP, USO1, DDX17, ERAP2, SLC10A7,
MSI2, SCN7A, ENC1, GON7, NDUFC1, PLAGL1, HAVCR2, C1orf115, LSM1, RAMAC, MITF, GPR156, PTN, MRPL45, ZBTB6, GDE1, PAK5, REXO2, SPDYE5, ZSCAN22, ROBO2, CRYZ, ARHGEF15, AKT1, ZNF70,
PALMD, SORCS1, ELOVL2, CKAP2L, CHST4, ELAC2, SERPINA9, SYNCRIP, KRTAP5-10, H3-5, COL9A3, CFAP20DC, ECM2, IGF2BP3, CD2AP, HSD17B13, CNKSR2, MB, RAB6D, FDFT1, GABRR1, MID1, MDP1, NEDD8-MDP1, ACTR10,
ANXA13, TRIM48, SUB1, KCNE1, GLRA2, SLC30A9, KCNJ13, NUDT4, B4GALNT2, SGSM2, RNASEH2B, SPRR1A, FYB2, COQ10B, NRXN1, DIAPH2, LCT, SRP54, GEMIN8, LDB2, CDC14A, PDLIM3, CLXN, MCCC1, IDE,
TTC3, RIMBP2, THOC5, NEFL, LRRC8B, TREML4, PRICKLE1, UBXN2B, ITM2B, FAHD1, SAMD5, FNIP2, FANCD2, ZNF626, PARP9, LSM11, RBM18, MMS22L, SLC13A1, HNRNPK, CASP8, AVEN, RO60, FBXO42, MYOM2,
DHRS7B, ERGIC1, GCSAM, UAP1, BEST2, ITGB3BP, SMU1, CIART, DNAJB7, RNF212, MSANTD4, CREB3L4, PPP3CA, MIS18BP1, NET1, C7orf57, JAM3, NLRP5, PTPN11, GPC4, SLC71A2, DPH6, NUTM2D, FZD6, IFIT5,
CMPK1, TCERG1, MKNK1, JADE1, TEAD1, CCT6A, PKHD1, RPS6KC1, GIPC2, VPS41, FIGNL1, TRIM36, FERRY3, KATNBL1, KIFC1, DENND1B, TNFRSF19, KCNMA1, SPRYD7, ZEB1, PTPRR, SH3TC2, NSMCE3, TXNDC8, EXOSC7,
DNAH14, LRIG2, COQ9, GLCE, CCN2, SCAPER, TGFBR2, PJA1, ABCA8, ARMCX6, CNN3, STX17, CDH2, TRAM1, TULP4, SRP14, MXI1, PKP2, FXYD7, AIPL1, MACC1, USP45, CENPN, GABRG3, UNC13C,
PPP5D1P, RALGAPA1, EIF2S1, TACC2, FOXF1, PCDH9, ATF1, RAB3GAP2, CEACAM8, EPHA5, SYNPO2, SLC44A5, BMPR1A, PEPD, DENND4C, PSMD12, MINDY3, RBKS, LCP1, PITPNC1, GLB1L2, ADD2, PITPNM3, ZNF624, CSNK1A1,
DNAJC5G, ZNF786, HTR1F, MAN1A1, ZFY, OBSL1, HLA-DPB1, ZNF595, FBLN1, HSPA13, MAP2, WLS, TM4SF18, SPDYE3, LYLDT1, CST9, PF4, BDKRB2, FAM76A, SOX11, ENPEP, DDX55, RP2, ADPRH, NLRP9,
TMPRSS3, ARL4D, QDPR, CENPH, HOXA10, RBPMS2, FILIP1, FCRL2, SLC12A8, CREB5, SPDYE1, TPM3, KIRREL2, BBS4, TJP1, SIGLEC14, QSER1, COL1A2, HPS5, DNMT3A, COPS4, TNIP2, AMMECR1, EHD3, IFNLR1,
UBR2, NSUN5, RAB3C, RFC5, CEACAM5, CLPTM1L, KRIT1, SNTN, HAPSTR1, CCND2, STX12, OR7D2, MARF1, SLC17A6, SLITRK4, ZNF562, SGCD, PDCD1LG2, TAX1BP1, PIKFYVE, MTNAP1, BTF3L4, REV3L, SULF1, CSNK1A1L,
FAT1, TSLIG3A, ARL13B, CREG1, F2RL1, LHFPL1, COL14A1, SEC24B, RBM7, LMO7, FOXR2, ANGPT2, OLIG3, COG5, GDNF, LRRTM3, SMIM10, CREBRF, DYNC1LI1, RHOBTB2, DUSP3, ZBTB10, SLF2, IL15, ATOSB,
ABCB5, CDK8, CEP250, NHLRC3, L3MBTL3, PDPR, CDK2AP1, FSD1L, ODC1, DNAJC8, APBA3, PES1, RASSF8, TSFM, ASPH, GPR107, HSPH1, FGFR1, NGEF, MLF1, GNL1, EIF3A, ZNF285, DNAJC27, AGO4,
MAPK10, AK3, SLC26A2, SLITRK5, MSL3, ANKRD17
